SNU-1041
Homo sapiens, Enrichr library DepMap WG CRISPR Screens Broad CellLines 2019

Set type: genes whose CRISPR knockout reduces the fitness of a cancer cell line
Resource: https://depmap.org/

Genes (374):
MRPS30, TYMS, ZNHIT1, XYLT2, LIAS, ATP6V0E1, CPAMD8, NME6, TFB1M, PARN, ABCB10, ZNF335, MRPL51, UQCR10, LIMS1, TMEM208, GADD45GIP1, NDUFAF1, MGAT1, MTERF4, DNAJC13, VCPIP1, TXN2, SMARCA5, CBLN1,
SNRPA, NDUFA5, WDR83OS, CCDC85B, GATC, MRPL24, GFM2, TRMT10C, GFPT1, TRIT1, NFYA, FBN3, MIMS1, RAB10, NDUFC2, KEAP1, OST4, SNX32, DPPA5, POLG, DAGLB, ATXN10, CST6, FBXL18, PFAS,
SLC39A10, COX11, SCO2, POC1A, SCO1, CARS2, POLE3, ZBTB24, RFK, TAF1A, C8orf33, MRPL1, COX4I1, COA6, PXN, UBE2S, LIN52, GSTP1, BRD8, SIPA1, KCTD10, ZDHHC24, CTDSPL2, PIGH, TMEM167A,
LRFN4, RAB11A, VPS37C, GPI, CDK2AP2, LYRM7, TEFM, CLPP, TMEM209, STXBP1, ADAR, FDX1, COX19, COG7, GNPNAT1, NDUFA9, VPS54, RPIA, QRICH1, RAC3, NSRP1, DDX28, CAD, NSUN4, ATP5PO,
ASF1B, NPM3, TYW1B, ATP5MG, MCRS1, COA5, CHKA, OR4N2, VPS45, FIS1, FADD, MRPL37, LIPT1, CLUH, ZBTB7A, CS, COA3, STN1, TIMMDC1, RTN4RL2, TROAP, FCGR1BP, GEMIN2, H3C11, IBA57,
B3GNT1, SYT12, NDUFAF6, C19orf38, TIMM17A, NDUFB9, RPUSD3, ATP5PB, SCGB2A1, AMBRA1, SAP130, FLII, ZC3H11A, EFR3A, FCHO2, UBIAD1, ABCG1, EXOC2, ANKRD11, CA7, ARF6, RAD50, CLK2, RBM5, GET4,
TRUB2, SMUG1, ACLY, KXD1, NCOA4, ADSS2, CHTOP, PPCDC, DOLPP1, ACAD9, CENPP, DNMT1, KRT17, NDUFB7, ATIC, GART, HSPA13, RNF31, IRF2BP2, PTAR1, KIAA1143, MALSU1, DMAC1, CWF19L1, MRM3,
H2AC18, ADAP1, GTF3C3, JUNB, EMC6, PDSS2, KLF7, SOCS3, PDE12, COX18, OGFR, KRTAP5-9, CYP2W1, MCAT, OSBPL9, DARS2, RELA, NDUFS1, CIT, PGM3, NAMPT, SETD5, MTG1, PCNX3, NUFIP1,
HNRNPUL2, MRPL47, HAPLN2, PYGM, ATP6V0D1, RHPN1, MECR, TM7SF2, OGDH, FTH1, CYB5R4, VSTM5, NDUFAF4, YIPF2, COG6, RBX1, APC, RHEB, H2BC3, CAMLG, CHLSN, NOA1, LTBP3, PNISR, AMD1,
COXFA4, NDUFS3, JTB, MRPS18C, PPP6R3, ZNF133, NPIPB5, MDH2, DDN, SYNGR1, WDR83, DCPS, CYB5B, MRPL44, FOXRED1, NUBPL, BDH2, OGA, NDUFV2, PPME1, MRPL23, RPS10, BRMS1, BBS1, OXA1L,
GGT1, TIPRL, MTERF3, TULP1, DLD, NXT1, BECN1, TEPSIN, ZNF593, ELP4, SLC29A4, SLC2A1, ECSIT, TBP, PLEKHN1, MTO1, DROSHA, LARP4, MRPL48, MAP3K11, UMPS, NDUFB3, PMM2, DNAJB6, PTTG1,
LIN54, GATB, VPS52, TPM4, MRM2, COQ5, NDUFC1, MEX3A, KRT79, NDUFB2, H2BC10, PDSS1, NUP58, COQ7, RASGRP2, COX10, NAA40, MRPS28, NDUFS8, PROCA1, PTCD1, ATP5PF, MRPL22, GTF2H2, PEF1,
REXO2, MINDY1, GOLGA6L6, FTCD, UQCC2, COQ3, IPO5, COX16, UXS1, MRPL46, RCOR2, SLC35A1, NUP50, RBM4, CHTF18, SLX9, ARMC6, SLC3A2, ADAM11, IHO1, STXBP3, XPOT, STAMBP, KMT2D, RBIS,
MTRF1L, TUBD1, NDUFAF7, PYURF, DHX38, USP19, DPF2, ZNRD2, PAICS, RANBP3, GNG3, LCE1E, GCSH, CEP55, SLBP, PITRM1, SCYL1, SYT15, YBEY, FIBP, TP63, VPS72, PSAT1, ELOF1, PRP4K,
KLF5, TMEM242, MED31, C12orf56, ATP5F1A, RPUSD4, DPY30, NDUFA10, ZFP57, TWF1, STX4, PTDSS1, CCP110, GPHRA, RTN4IP1, SPICE1, NSD1, GPATCH1, ARF1, CLPX, CYP4F11, BTF3, TAMALIN, FANCM
